# intracellular sterol transport

Organism: Homo sapiens
Source: Gene Ontology annotations
Aspect: biological process
Evidence codes: IBA biological aspect of ancestor; IDA direct assay; IEA electronic annotation

The directed movement of sterols within cells.

Genes annotated directly (5):
- ARV1 (ARV1 fatty acid homeostasis modulator): involved in, IEA
- GRAMD1A (GRAM domain containing 1A): involved in, IBA
- GRAMD1B (GRAM domain containing 1B): involved in, IBA
- GRAMD1C (GRAM domain containing 1C): involved in, IBA
- NPC2 (NPC intracellular cholesterol transporter 2): involved in, IDA PMID:17018531

Further genes annotated to more specific terms (27):
- VPS51 (VPS51 subunit of GARP complex)
- VPS4A (vacuolar protein sorting 4 homolog A)
- OSBPL2 (oxysterol binding protein like 2)
- VPS53 (VPS53 subunit of GARP complex)
- RAB7A (RAB7A, member RAS oncogene family)
- TSPO2 (translocator protein 2)
- ABCA1 (ATP binding cassette subfamily A member 1)
- PIP4K2A (phosphatidylinositol-5-phosphate 4-kinase type 2 alpha)
- TPCN2 (two pore segment channel 2)
- SCP2 (sterol carrier protein 2)
- RELCH (RAB11 binding and LisH domain, coiled-coil and HEAT repeat containing)
- OSBPL1A (oxysterol binding protein like 1A)
- LDLRAP1 (low density lipoprotein receptor adaptor protein 1)
- RILP (Rab interacting lysosomal protein)
- VPS52 (VPS52 subunit of GARP complex)
- SYT7 (synaptotagmin 7)
- ARL8B (ARF like GTPase 8B)
- CES1 (carboxylesterase 1)
- SERAC1 (serine active site containing 1)
- STARD4 (StAR related lipid transfer domain containing 4)
- ABCG1 (ATP binding cassette subfamily G member 1)
- OSBP (oxysterol binding protein)
- NPC1 (NPC intracellular cholesterol transporter 1)
- DCTN1 (dynactin subunit 1)
- STAR (steroidogenic acute regulatory protein)
- LDLR (low density lipoprotein receptor)
- VPS54 (VPS54 subunit of GARP complex)

Identifier: GO:0032366
Parent terms: is a sterol transport; is a intracellular lipid transport
Child terms with annotated genes: intracellular cholesterol transport (31)
